PMC3430113 F4
Homo sapiens, Enrichr library PFOCR Pathways 2023

Study: PMC3430113
Set type: genes read from a pathway figure of a published paper
Resource: https://pfocr.wikipathways.org/

Genes (10):
LPA, PC, FOXP3, PCX, FASN, TGFB1, CD4, STAT3, IL11, GLI2
